GO term: regulation of microtubule polymerization
Species: Homo sapiens
Database: Gene Ontology annotations
Description: Any process that modulates the frequency, rate or extent of microtubule polymerization.
Identifier: GO:0031113
Parent terms: is a regulation of microtubule polymerization or depolymerization; is a regulation of protein polymerization; is a regulation of supramolecular fiber organization
Regulates: regulates microtubule polymerization
Child terms with annotated genes: regulation of microtubule nucleation (19); negative regulation of microtubule polymerization (12); positive regulation of microtubule polymerization (30)
Aspect: biological process
Evidence codes: IDA direct assay; IEA electronic annotation; IMP mutant phenotype; ISS sequence or structural similarity; NAS non-traceable author statement; TAS traceable author statement

Genes annotated directly (15):
- ABL1 (ABL proto-oncogene 1, non-receptor tyrosine kinase): involved in, IMP (has input CLASP2; occurs in axonal growth cone) PMID:24520051
- ARL2 (ARF like GTPase 2): involved in, IMP PMID:16525022
- CAMSAP1 (calmodulin regulated spectrin associated protein 1): involved in, IDA PMID:24486153; IDA PMID:24706919; IEA
- CAMSAP2 (calmodulin regulated spectrin associated protein family member 2): involved in, IDA PMID:24486153; IDA PMID:24706919; IEA
- CAMSAP3 (calmodulin regulated spectrin associated protein family member 3): involved in, IDA PMID:24486153; IEA
- CLASP2 (cytoplasmic linker associated protein 2): involved in, IDA (occurs in axonal growth cone) PMID:24520051
- GBA2 (glucosylceramidase beta 2): involved in, ISS; IEA
- KIF21A (kinesin family member 21A): involved in, IMP PMID:24120883
- MAP2 (microtubule associated protein 2): involved in, TAS (occurs in brain) PMID:10640627
- MAPRE3 (microtubule associated protein RP/EB family member 3): involved in, IMP (occurs in pulmonary artery endothelial cell) PMID:23159740
- MAPT (microtubule associated protein tau): involved in, NAS PMID:1057175; TAS (occurs in brain) PMID:10640627; TAS PMID:28386764
- PPP2CA (protein phosphatase 2 catalytic subunit alpha): involved in, ISS
- PPP2CB (protein phosphatase 2 catalytic subunit beta): involved in, IEA
- PRUNE1 (prune exopolyphosphatase 1): involved in, IMP PMID:28334956
- SLAIN2 (SLAIN family member 2): involved in, IEA

Further genes annotated to more specific terms (46):
- AKAP9 (A-kinase anchoring protein 9)
- ANKRD53 (ankyrin repeat domain 53)
- ARHGEF7 (Rho guanine nucleotide exchange factor 7)
- CAV3 (caveolin 3)
- CDH5 (cadherin 5)
- CDK5R1 (cyclin dependent kinase 5 regulatory subunit 1)
- CDK5RAP2 (CDK5 regulatory subunit associated protein 2)
- CKAP5 (cytoskeleton associated protein 5)
- CLASP1 (cytoplasmic linker associated protein 1)
- CLIP1 (CAP-Gly domain containing linker protein 1)
- CLIP3 (CAP-Gly domain containing linker protein 3)
- DCTN1 (dynactin subunit 1)
- DRG1 (developmentally regulated GTP binding protein 1)
- DYRK1A (dual specificity tyrosine phosphorylation regulated kinase 1A)
- EML2 (EMAP like 2)
- FES (FES proto-oncogene, tyrosine kinase)
- GIT1 (GIT ArfGAP 1)
- HAUS1 (HAUS augmin like complex subunit 1)
- HAUS2 (HAUS augmin like complex subunit 2)
- HAUS3 (HAUS augmin like complex subunit 3)
- HAUS4 (HAUS augmin like complex subunit 4)
- HAUS5 (HAUS augmin like complex subunit 5)
- HAUS6 (HAUS augmin like complex subunit 6)
- HAUS7 (HAUS augmin like complex subunit 7)
- HAUS8 (HAUS augmin like complex subunit 8)
- HSPA1A (heat shock protein family A (Hsp70) member 1A)
- HSPA1B (heat shock protein family A (Hsp70) member 1B)
- INPP5J (inositol polyphosphate-5-phosphatase J)
- MAP1B (microtubule associated protein 1B)
- MAPRE1 (microtubule associated protein RP/EB family member 1)
- MECP2 (methyl-CpG binding protein 2)
- NAV3 (neuron navigator 3)
- NME7 (NME/NM23 family member 7)
- NUMA1 (nuclear mitotic apparatus protein 1)
- OCLN (occludin)
- PAK1 (p21 (RAC1) activated kinase 1)
- PDE4DIP (phosphodiesterase 4D interacting protein)
- PSRC1 (proline and serine rich coiled-coil 1)
- RPS3 (ribosomal protein S3)
- SKA1 (spindle and kinetochore associated complex subunit 1)
- SLAIN1 (SLAIN family member 1)
- SNCA (synuclein alpha)
- STMN2 (stathmin 2)
- TBCD (tubulin folding cofactor D)
- TOGARAM1 (TOG array regulator of axonemal microtubules 1)
- TUBB4A (tubulin beta 4A class IVa)
